Organism: Homo sapiens
Source: ChEA3 tissue library, upper GI
Content: genes co-expressed with the factor in samples of this tissue

Co-expressed genes (300):
CDC20P1 RP11-123M21.2 GPR88 AC098614.1 RP11-680H20.1 GSTA9P ZNF534 CHRD PLAC9 SNRPCP9 RP11-9D8.1 NAGA C8orf58 RPL7AP71 XXBAC-B476C20.10 LMF1 RP4-641G12.3 RP11-529K1.3 ZNF485 RPS7P4 TMCO6 BRINP1 RP11-252I14.1 FAM174A EDIL3
RPL23AP43 CDKN2C SOSTDC1 ETV6 CLEC4A PLEKHG7 RP11-544A12.5 AOX2P ENOPH1 C8orf34 RP11-428P16.3 TTBK1 OGG1 KLF11 ACER1 PPP1CC C4orf46 RP11-163G10.2 AADAT AC009961.2 ZNF135 RTP1 RPS18P6 FAM20B BMS1P10
TRPC6 RPS7P5 HAPLN1 RCL1 SSR3 ZSWIM4 AC073052.1 HIBCH RP11-365F18.3 COL21A1 LGALS1 MORN5 LIX1L RAD17 CALCB TIMP2 DCAF17 ZEB2P1 ZGRF1 LASP1NB LILRA5 IL9R PHF14 HLA-DQB2 MRGPRF
DPY19L4 FAM86B2 ZHX1-C8orf76 NKRF SHF RP11-576C12.1 PGRMC2 EPS15 LUM TREX2 WDR83 ELOCP3 EMSY RP11-56H16.1 PIKFYVE TRABD2B AC090960.1 RP11-347H15.5 XAGE5 MEP1B GEMIN2 ITM2A SLC45A1 POU2F3 RPL37P2
SYNGAP1 ELP3 AMPD2 DUXAP7 RABEPK AC245100.1 ADRA2C CXADRP3 FBXO40 B3GNT8 FOXN4 HAPLN4 TRAPPC2L ZNF132 SPARC COMMD2 B3GALNT1 B9D2 CCNJ PCDHB2 MOXD1 CDH23 NPTXR ARL6 IMMP1LP1
MXD4 GCK PIGZ CTD-2651C21.3 FOXF1 RP3-423B22.5 TYRP1 SULF1 PDE1B ANKZF1 CTD-2501B8.1 HMGN2P4 FHIP2A RP11-193E15.4 AC240274.1 MUSK LRRK2 STRN4 SSPN FOXB1 AC009133.22 FBLN1 CA5BP1 CDH4 MGMT
SHISA3 RPS27AP2 CAV3 TGFBR3 TNRC6A DCAF4L1 IDH3G RP3-406A7.3 CTDP1 CXCR5 LCE2B OR7E154P SERTAD2 SLC46A1 GLDN CCNB2P1 MPC1 ZNF324 SPDYE1 BPI RP1-121G13.3 RPL9P2 CHIAP2 SPATA31A7 CEP57L1
BMS1P9 SUMO3 SLC51B ANXA5 RP11-196I18.3 ST8SIA5 RSL24D1P8 ELN FAM114A1 TBX6 RTN4RL2 GSTM2 MORF4 SALL4P5 OR13I1P RP11-641C17.2 CD48 ENTPD2 FIZ1 MAGED4B RP11-777F6.3 RP3-486D24.1 MAP3K1 CH17-125A10.1 BMS1P15
MTMR12 POLB TMEM184C COL1A2 IRF7 TMSB4XP2 PLSCR4 CELA3B SLC2A13 RHOQP1 PVRIG ARHGAP19-SLIT1 TAMM41 RP11-536C10.20 RP5-901A4.4 RPL27AP5 OR11A1 ATP6V0E1P2 UTS2B STAT5A MALSU1 SMARCE1P6 MOSPD3 EBF4 UNC93B6
RP11-215D10.1 RPL23AP17 TIRAP SPATS2L KRT10 SHC1 RBM3 NTM LDHC EIF1P5 INTS7 PCMTD1P7 GPR135 PTCHD3P2 RP11-512G4.1 ANKS1A TRIM34 GUCY2F COX4I1P1 DDX43P2 UQCRFS1P2 GDNF CDC42EP5 OGN RBMS1
UFL1 THY1 RAD51AP2 POLD4 TCF21 MEF2A RPSAP66 PNOC PSG11 LRP3 RP11-730B22.1 PGF RP11-372E1.1 NKIRAS2 INSL6 AGTR2 LHFPL6 AC005251.3 CTXN1 NREP RP11-131J4.12 PYROXD2 TNRC18P3 MBNL2 FAM133B
ARL5C CLEC4M TIMMDC1 TNRC6C VIM DMXL2 TMEM80 RP11-536C10.1 MAPK7 DDX19A CABP1 RPL21P131 PITX2 OR52A1 C1QTNF3 ANAPC11 RP11-296E7.1 COL5A1 FRAT1 ACTG1P14 DPAGT1 NFIA GOLGA8J LYSMD4 GPRASP1

Transcription factor: TBX18 (T-box transcription factor 18)
